# TG(18:0/22:5(7Z,10Z,13Z,16Z,19Z)/18:3(9Z,12Z,15Z))

Organism: Homo sapiens
Source: Harmonizome dataset HMDB Metabolites of Enzymes
Set type: metabolite
Association: protein-metabolite associations by manual literature curation
Measurement: association by literature curation

Genes (34):
- SLC27A1 (solute carrier family 27 member 1)
- CD36 (CD36 molecule (CD36 blood group))
- APOB (apolipoprotein B)
- CES1 (carboxylesterase 1)
- LIPG (lipase G, endothelial type)
- LIPA (lipase A, lysosomal acid type)
- CPT2 (carnitine palmitoyltransferase 2)
- MOGAT3 (monoacylglycerol O-acyltransferase 3)
- PNPLA4 (patatin like domain 4, phospholipase and triacylglycerol lipase)
- APOA5 (apolipoprotein A5)
- PNLIPRP2 (pancreatic lipase related protein 2 (gene/pseudogene))
- LIPF (lipase F, gastric type)
- LIPE (lipase E, hormone sensitive type)
- APOC3 (apolipoprotein C3)
- APOA4 (apolipoprotein A4)
- DGAT1 (diacylglycerol O-acyltransferase 1)
- MOGAT2 (monoacylglycerol O-acyltransferase 2)
- MTTP (microsomal triglyceride transfer protein)
- CETP (cholesteryl ester transfer protein)
- MOGAT1 (monoacylglycerol O-acyltransferase 1)
- CEL (carboxyl ester lipase)
- DGAT2 (diacylglycerol O-acyltransferase 2)
- PLB1 (phospholipase B1)
- PNLIPRP1 (pancreatic lipase related protein 1)
- P4HB (prolyl 4-hydroxylase subunit beta)
- PNPLA3 (patatin like domain 3, 1-acylglycerol-3-phosphate O-acyltransferase)
- MGLL (monoglyceride lipase)
- PNLIP (pancreatic lipase)
- CPT1A (carnitine palmitoyltransferase 1A)
- CPT1B (carnitine palmitoyltransferase 1B)
- APOA1 (apolipoprotein A1)
- LIPC (lipase C, hepatic type)
- LPL (lipoprotein lipase)
- APOE (apolipoprotein E)

Link: http://www.hmdb.ca/metabolites/HMDB45417
